GO term: sperm head plasma membrane
Species: Macaca mulatta
Database: Gene Ontology annotations
Description: The plasma membrane that is part of the head section of a sperm cell.
Identifier: GO:1990913
Parent terms: is a plasma membrane region; part of sperm head; part of sperm plasma membrane
Aspect: cellular component
Evidence codes: IBA biological aspect of ancestor; IEA electronic annotation

Genes annotated directly (3):
- ADAM30 (ADAM metallopeptidase domain 30): is active in, IBA | located in, IEA
- OPN4 (opsin 4): located in, IEA
- RHO (rhodopsin): located in, IEA

Genes annotated directly: is active in, IBA (10):
ADAM21 LOC114679594 LOC713632 ADAM29 A0A5F7ZIX6 ADAM20 ADAM1 A0A1D5QP04 LOC713573 LOC709999
